Phenotype: ptilinum
Species: Drosophila melanogaster
Database: FlyBase phenotype annotations (phenotypic class, or the anatomical structure affected)
Description: Membranous sac that is part of the front of the head capsule. It is everted at eclosion and serves to break open the operculum at the end of the puparium. Following eclosion, it is withdrawn into the head where it collapses and becomes sclerotized, externally leaving the ptilinal suture.
Identifier: FBbt:00004483
Parent terms: is a region of integument; part of adult head capsule

Genes whose perturbation gives this phenotype (1):
- slf (schlaff): slf<2L-199-7> (clone of cells) PMID:30926832
